Organism: Homo sapiens
Source: Enrichr library Azimuth 2023
Set type: marker genes of a cell type
Resource: https://azimuth.hubmapconsortium.org/

Genes (9):
CBLN2 CDH12 CDH13 CDH9 FSTL5 LY86 MLIP PDZRN4 THEMIS

Gene list: Motor Cortex-subclass-Layer 6 Glutamatergic Neuron, Intratelencephalon-Projecting
